Organism: Gallus gallus
Source: Gene Ontology annotations
Aspect: biological process
Evidence codes: IEA electronic annotation; ISS sequence or structural similarity

Genes annotated directly (1):
- SIX3 (SIX homeobox 3): involved in, IEA; ISS

GO term: neuroblast migration
The orderly movement of a neuroblast from one site to another, often during the development of a multicellular organism or multicellular structure. A neuroblast is any cell that will divide and give rise to a neuron.
Identifier: GO:0097402
Parent terms: is a cell migration
